# positive regulation of deoxyribonuclease activity

Organism: Danio rerio
Source: Gene Ontology annotations
Aspect: biological process
Evidence codes: IMP mutant phenotype

Any process that activates or increases the frequency, rate or extent of deoxyribonuclease activity, the hydrolysis of ester linkages within deoxyribonucleic acid.

Genes annotated directly (1):
- hsf4 (heat shock transcription factor 4): acts upstream of or within, IMP PMID:23507146

Identifier: GO:0032077
Synonyms: up regulation of deoxyribonuclease activity; up-regulation of deoxyribonuclease activity; upregulation of deoxyribonuclease activity
Parent terms: is a positive regulation of catalytic activity; is a positive regulation of DNA metabolic process
